GO term: lipid chaperone activity
Species: Canis lupus familiaris
Database: Gene Ontology annotations
Description: Binding to a lipid and delivering it to an acceptor protein, including enzymes, nuclear receptors, and other lipid-binding proteins. The lipid may be presented while bound to the chaperone for enzymatic modification or signaling, or fully transferred to the acceptor protein.
Identifier: GO:7770043
Parent terms: is a lipid carrier activity
Aspect: molecular function
Evidence codes: IEA electronic annotation

Genes annotated directly (1):
- GM2A (ganglioside GM2 activator): enables, IEA
